hsa-miR-361-3p
Homo sapiens, Harmonizome dataset MiRTarBase microRNA Targets

Link: http://mirtarbase.mbc.nctu.edu.tw/php/detail.php?mirtid=MIRT038263
Set type: microRNA
Association: target gene-microRNA associations from low-throughput or high-throughput microRNA targeting studies
Measurement: association by data aggregation

Genes (15):
TRAP1, ATN1, WRAP73, CIAPIN1, VCP, PPWD1, CDC6, ARHGAP21, PDCD11, RPS2, PRMT3, KCNE1, NFATC3, EEF1A1, H3C15
